Organism: Mus musculus
Source: miEAA, GO Annotations indirect mature

microRNAs (1):
- mmu-miR-17-5p

microRNA set: positive regulation of steroid metabolic process (GO:0045940)
